Organism: Homo sapiens
Source: ScType database
Tissue: Brain

Expressed markers (15):
ALDH1L1 AQP4 ATP13A4 C5AR1 CBS CD40 CD80 CD86 GFAP GLUL IGFBP3 S100B SLC1A2 SLC1A3 SOX9

Cell type: Astrocytes, Brain
